Organism: Mus musculus
Source: Gene Ontology annotations
Aspect: biological process
Evidence codes: IEA electronic annotation; ISO sequence orthology; ISS sequence or structural similarity

Genes annotated directly (3):
- Ddx3x (DEAD box helicase 3, X-linked): involved in, ISS; ISO
- Slc15a4 (solute carrier family 15, member 4): involved in, IEA; ISO
- Tasl (TLR adaptor interacting with endolysosomal SLC15A4): involved in, ISS; IEA; ISO

GO term: positive regulation of toll-like receptor 8 signaling pathway
Any process that activates or increases the frequency, rate, or extent of toll-like receptor 8 signaling pathway.
Identifier: GO:0034161
Synonyms: positive regulation of TLR8 signaling pathway; positive regulation of toll-like receptor 8 signalling pathway
Parent terms: is a regulation of toll-like receptor 8 signaling pathway; is a positive regulation of pattern recognition receptor signaling pathway; is a positive regulation of intracellular signal transduction
Regulates: positively regulates toll-like receptor 8 signaling pathway
